Gene list: Phosphatidylinositol 3-kinase complex, class IB
Species: Homo sapiens
Database: Enrichr library Jensen COMPARTMENTS
Set type: proteins located in a subcellular compartment
Resource: http://compartments.jensenlab.org/

Genes (17):
- AKT1 (AKT serine/threonine kinase 1)
- ARHGEF25 (Rho guanine nucleotide exchange factor 25)
- CCL11 (C-C motif chemokine ligand 11)
- CCNF (cyclin F)
- CSF1 (colony stimulating factor 1)
- GTPBP4 (GTP binding protein 4)
- MIF (macrophage migration inhibitory factor)
- PIK3CA (phosphatidylinositol-4,5-bisphosphate 3-kinase catalytic subunit alpha)
- PIK3CB (phosphatidylinositol-4,5-bisphosphate 3-kinase catalytic subunit beta)
- PIK3CD (phosphatidylinositol-4,5-bisphosphate 3-kinase catalytic subunit delta)
- PIK3CG (phosphatidylinositol-4,5-bisphosphate 3-kinase catalytic subunit gamma)
- PIK3R1 (phosphoinositide-3-kinase regulatory subunit 1)
- PIK3R5 (phosphoinositide-3-kinase regulatory subunit 5)
- PLEK (pleckstrin)
- PPP1R12C (protein phosphatase 1 regulatory subunit 12C)
- SRC (SRC proto-oncogene, non-receptor tyrosine kinase)
- TNS1 (tensin 1)
